deoxyribonucleotide biosynthetic process
Gallus gallus, Gene Ontology annotations

The chemical reactions and pathways resulting in the formation of a deoxyribonucleotide, a compound consisting of deoxyribonucleoside (a base linked to a deoxyribose sugar) esterified with a phosphate group at either the 3' or 5'-hydroxyl group of the sugar.

Identifier: GO:0009263
Synonyms: deoxyribonucleotide anabolism; deoxyribonucleotide biosynthesis; deoxyribonucleotide formation; deoxyribonucleotide synthesis
Parent terms: is a biosynthetic process; is a deoxyribonucleotide metabolic process
Aspect: biological process
Evidence codes: IBA biological aspect of ancestor; IEA electronic annotation

Genes annotated directly (3):
- RRM1 (ribonucleotide reductase catalytic subunit M1): involved in, IEA
- RRM2 (ribonucleotide reductase regulatory subunit M2): involved in, IEA; IBA
- RRM2B (ribonucleotide reductase regulatory TP53 inducible subunit M2B): involved in, IEA; IBA
